Effect on IL-1b in mouse primary chondrocytes
Homo sapiens, Enrichr library Enrichr Users Contributed Lists 2020

Set type: gene lists contributed by users
Resource: https://maayanlab.cloud/Enrichr

Genes (791):
PTCH1, GNG2, BST1, FAM117B, DUSP16, RHBDF2, P2RY2, PLXND1, KDM3A, UACA, SNED1, STC1, CASP4, SELENBP1, PPM1K, IBSP, SLC11A2, PAFAH1B3, CC2D2A, GAPDH, CXADR, GDNF, ANGPTL4, CDA, ANTXR1,
ZMAT3, PLK2, NR5A2, PKP2, MYO10, PTCHD4, NPEPPS, SLC23A2, ZC3H12A, CELF4, MOCS1, PRR16, GRK5, SECISBP2L, VEGFC, PRKAR1B, PSRC1, ANKRD55, FAP, FBLN1, GPX3, PTPN13, TGM1, SLC19A2, SOCS3,
NFKBIZ, PTGES, GZF1, LCN2, ADM, LHFPL2, SLC2A14, NAAA, NTRK3, PLPP3, JUNB, ORM1, ADAM23, ACVR1B, LDHA, ENO2, FOXRED2, GLMP, PLSCR1, NXPH4, LIF, HK1, SDK1, AMPD3, COXFA4L2,
FABP5P3, MR1, PPM1H, NFIL3, ZSWIM6, BCL3, LAYN, IL6, NAMPT, ADAMTS7, TTLL7, FSTL1, ANO6, QPCT, TCN2, SQLE, WFDC2, PM20D1, C4A, EXOC4, CORO6, ARHGEF4, TGFBR3, BNIP3, POLK,
PIM2, SH3PXD2B, CACNA1C, THBS2, ACSL4, BNIP3L, HTR2A, SMIM3, GAS1, CCNG2, ELF1, TEK, LVRN, TMEM74, GGTA1, TSHZ3, UBE2L6, CBLN3, SOD2, CDKN2B, CD47, IGSF6, CCDC141, GLIS3, SLC22A4,
INHBA, GCH1, PSD3, DUSP10, NR1D1, NPC2, TLCD2, PODNL1, FOSL1, ACKR3, FOSL2, HNRNPU, PLEKHG4, NRP1, MYLK, CD14, KANK4, AKR1B15, RASSF2, EPB41L3, SNCG, NEK6, ANK3, IGF1, SLC16A7,
PRELID2, FABP7, SLIT3, SEMA3C, P2RX7, DUSP6, AVPR1A, KCNN3, ATP11B, ID2, ALCAM, ABL1, CFB, GBP2, NID1, GSTM2, DHX40, PLAC1, P2RY6, GBP3, ST3GAL5, DOCK11, BMP3, CD80, AKAP13,
CD200, PDGFC, TIMP1, LYNX1-SLURP2, VEGFA, IGFBP3, PNRC1, ARHGDIB, NGF, SUSD6, FBXL5, AK4P3, AZIN2, PGBD1, HMGCS1, CP, SERPINE1, BCL2L11, TSPO, GOPC, RNF125, NT5E, RAB8B, CNNM2, RAB26,
EGFR, MEDAG, ARHGAP29, RNF150, LOX, HIVEP2, APLN, EFNA3, GSTT1, SLCO3A1, ARHGAP26, IFNAR2, PLEKHN1, PCGF5, RGCC, ACADM, ASCL2, BMPR2, ENPP3, ADAMTS5, PIDD1, MAGI2, SPRED2, DCXR, GCNT2,
FRMD6, PLA2G4A, DDIAS, RBPMS, GABRE, HPR, USP13, ZEB2, PDE4B, ZSWIM4, MGST2, CLU, FOXO3, PFKP, LRCH2, NCAM1, PDGFD, CD68, FST, ARRB1, CFAP69, SLC39A8, UNC93B1, RNF169, B4GALNT1,
STOM, GRPR, MMP2, IL18RAP, RBP4, IFITM3, SDC4, GBE1, CCDC138, NLGN2, TAPBP, GAS6, DUSP1, RND1, GSAP, WNT5A, MYBPH, F2R, SDC1, PIK3R3, FNDC1, H6PD, CTXN1, RNF217, AHR,
F5, PCDH7, DRAXIN, ANKRD37, DDIT4, GDPD2, HAMP, NRIP1, ISM1, CASP6, MTSS1, ARL14EPL, CPA6, CASP5, IRAK3, ST3GAL1, KCTD12, PDLIM5, TLR3, SLC25A23, ABHD4, FSTL3, CDH11, S100A13, VIT,
FAM162A, LBP, GBP4, COX6B2, REL, LUM, DDT, S100A4, RRAD, ABHD1, MICALL2, ABCA1, MMP9, LY96, AK4, MEOX2, C2, PLAT, EGLN1, ITIH2, RFFL, NDRG2, SNX7, IFIH1, LRIG2,
CSRP2, NAP1L3, PTPRE, PODN, DUBR, LRRC32, AKR1B10, RGS5, EHD3, NFKB1, PPP3CA, EI24, IGFBP4, ROBO2, BMPER, PVR, ADD3, CHL1, DKK3, GRIA3, ARID5B, EDN1, OSMR, FCGRT, PCSK5,
CTPS2, LRIG1, BCKDHB, STX6, LAMB1, CTSO, GALNT13, CFH, TMTC2, CERS6, TRIM11, ANGPT1, MMP12, PLEKHA2, BACH1, GJA1, PTGS2, ME2, PDZK1IP1, CCL7, ESM1, MASP1, CTSF, FZD1, EPHX1,
C3, BTBD19, TCP11L2, PTGER4, GDA, ARHGEF39, JAG1, PRG4, NAPEPLD, PEAK1, MUSTN1, SLITRK6, BIRC2, GRB14, RSPO2, TMBIM4, HIGD1A, FBXO32, SLC16A3, NPNT, INSIG2, SLC16A2, ATOH8, ZMIZ1, NOTCH2,
TLR5, CD302, SAP30, DIO2, ALDH4A1, DAPK1, PRND, TNIP1, B4GALT1, PROK2, FAT1, ERCC5, EFNA5, MFHAS1, RUNX1, TNFSF9, DACH1, NDRG1, SLC39A10, RIPK2, LPIN1, GBP1, ZFP36L1, PTGFR, IKBKE,
FBN2, SMOX, CPEB2, TMEM45A, TLR4, MNDA, CACNA1H, SCARB1, FAM43A, INAFM2, FAH, CXCL1, MGMT, TBX18, HOGA1, ATP7B, MITF, ZEB1, A4GALT, ANO3, CXCL2, MXI1, ST6GALNAC2, TNFSF15, RB1,
CAMKK2, SAMD12, SMOC1, TRIP10, TANK, PRELP, HIPK2, FAM20A, PRRG3, ADRA2A, NADK2, ARHGAP24, TNFAIP6, MMP13, GLRX, GDPD1, TNIP3, HSPA4L, SLC25A37, PLXDC2, CAST, CTSB, CXCL6, ITIH5, ARTN,
TMEM86A, NFKBIA, SPIDR, SIK1, SCN3B, INF2, ORM2, CDK2AP2, IL13RA2, HDX, SESTD1, PDZRN4, ECM1, CPPED1, EPHA4, CEBPD, PDE5A, CACNB3, CRELD1, SPP1, PDGFRA, TNFRSF21, CLMP, LGALS9B, JUN,
MPP2, STAT2, CEBPB, COLEC12, MMP19, SPRY3, SPRED3, FAT4, NHS, DTNA, FGF2, CYP7B1, HIVEP1, ARG2, RGL1, SERPING1, DEGS1, FAM20C, LY6E, IL10RB, TMEM38B, ABHD5, PDZD2, LGALS9C, MAPK13,
AEBP1, ACVR1, SHC1, PFKFB3, BEND5, EBF1, OLFML2B, ZFYVE1, HSD17B11, VGLL3, B4GALT5, SULF2, IL33R, CXCL10, HP, GPM6B, TLE6, BIRC3, HPS5, SYT17, DGAT2, NEGR1, PRSS23, TNFRSF9, RBPJ,
RGS4, PTX3, STXBP6, VCAN, ARAP2, RHOQ, SLC4A4, FGF7, BCL6, VSIR, HCAR1, LURAP1L, ATP10D, AHNAK2, SLPI, BAX, CCL2, NABP1, ME3, SELP, CX3CL1, EGLN3, ERC2, IL6ST, GLT1D1,
SAA4, ZBTB4, FBXW9, WDPCP, KLHL24, MAML3, MUC2, ADORA1, GPNMB, CXCL3, STOX2, MEIS1, TMEM176A, PGBD2, SVEP1, BNC2, TAP1, METTL6, IL1R1, PYHIN1, CLEC2D, ZCCHC24, ABCC1, SPHK1, TM4SF1,
DPY19L3, ERRFI1, STEAP2, SPG21, IL17RC, PTGES2, MAP3K8, SLC6A14, LRP5, TSKU, IL13RA1, APCDD1, ANTXR2, MMP10, MICOS10-NBL1, RORA, BATF, CNTNAP1, RGS2, FAS, GCLC, EPAS1, SGK1, NBL1, BAIAP2,
ARID5A, CYP1B1, C4B, NR4A2, IRAK2, CFLAR, HOXC13, NRP2, HSD17B7, TMT1B, SNTB1, PORCN, CCL20, MMP3, PCSK2, CH25H, GPR35, OSR1, PTPRK, MGARP, RRAS, TNFSF11, RNF11, SLC27A3, SOD3,
IL34, BHLHE40, SBNO2, CDKN2A, CDKN1A, CCL5, SLCO2A1, EDA2R, ALDOC, SFRP2, GAS7, RIN2, PHLDA3, VNN1, DDTL, ICAM1, EMC2, BCAR1, C4B_2, GYS1, SMTNL2, PTGR1, BMP2K, ITGA7, STX11,
TPH1, SAA2, PAPPA, CDO1, RAB7B, P4HA2, ZNRF1, CYLD, GSDMD, AEN, STEAP4, P2RX4, SLC7A2, FABP5, ADAMTS1, SAA1, ATP8B4, MTMR11, IFNGR2, SFXN3, ARRDC3, PDK1, LYNX1, DDIT4L, ARL5C,
TNFRSF1B, TMEM176B, IER3, MCTP2, NOS2, FAM168A, GREM1, TLR2, SLC16A1, NSDHL, RNF122, NTN1, MAFB, GBP7, LGALS9, MDM2, SLC6A6, ARHGAP28, ZBTB43, GDF5, PIK3R1, SYTL2, RCAN1, SPACA6, GLIPR1,
SSBP2, GADD45B, SAP18, BDKRB1, SLC39A14, CCNG1, OTOR, GSTK1, XDH, HCAR3, BTG2, SLC48A1, SLC44A3, PPBP, PGM2, FOXP1, CACNA1G, SOX4, RGS16, EFNA4, CPT1C, AK1, RARA, CXCL5, NRG1,
GPR84, TNFAIP2, ZC2HC1A, PEX11A, SLC2A3, LRP1, ROBO1, LTBP2, TNFAIP3, HFE, SERPINE2, S1PR1, HCAR2, PHLDA1, RHOBTB1, ATP2B4, IFITM2, ABCC3, CD44, EVI2A, DRAM1, NPAS2, SBSN, RIPK3, ABLIM1,
UGCG, ALDH1L1, HSPA1B, MIRLET7I, REV3L, DCLK1, GPR176, RND3, IL1RAP, SOSTDC1, FABP4, PTPN2, HTRA1, MAL2, EREG, TRAF3IP2
